Compound: Kinome_560
Species: Homo sapiens
Database: DSigDB
Evidence: kinase inhibitor profiling, Roche panel

Targets (1):
- FLT3 (fms related receptor tyrosine kinase 3): Ki 7.94328 nM
